GO term: mRNA cleavage stimulating factor complex
Species: Homo sapiens
Database: Gene Ontology annotations
Description: A protein complex required for mRNA cleavage but not for poly(A) addition.
Identifier: GO:0005848
Parent terms: is a mRNA cleavage factor complex
Aspect: cellular component
Evidence codes: IBA biological aspect of ancestor; IDA direct assay; IEA electronic annotation; IPI physical interaction

Genes annotated directly (3):
- CSTF1 (cleavage stimulation factor subunit 1): part of, IPI PMID:29186539; IEA; IBA
- CSTF2 (cleavage stimulation factor subunit 2): part of, IPI PMID:29186539
- CSTF3 (cleavage stimulation factor subunit 3): part of, IPI PMID:29186539; IDA PMID:7984242; IBA; IEA
